# AREG

Organism: Homo sapiens
Source: miEAA, miRTarBase mature

microRNAs (3):
hsa-miR-200a-3p hsa-miR-335-5p hsa-miR-34a-5p
